Organism: Homo sapiens
Source: ChEA3 tissue library, retina
Content: genes co-expressed with the factor in samples of this tissue

Co-expressed genes (300):
MAGED1, RNF167, WBP1, SHBG, PRAF2, PPP1R11, VSIG10L, PIANP, FIZ1, NANOS3, TCTA, TMEM254, ERG28, YIPF3, THTPA, ARL2BP, SCG5, FUZ, CNMD, NKIRAS2, PGAP4, MPND, TMEM191B, GABARAP, PTOV1,
UBL7, TXN2, SMARCB1, SLC35A4, VPS52, PYGO2, PODNL1, CCDC97, MPP2, APLP1, COA3, MAB21L2, PIP5K1C, LLNLR-285B5.1, PCDHGA3, DCTN3, ATP5PO, BCRP3, ZNF804A, GPR137, RAB11B, NTNG1, KRTAP7-1, AGPAT1, CST3,
AC144568.4, RARA, AC004754.3, HAND2, GCSHP3, SRP14, TMEM230, TMEM191A, PGAP3, TMEM8B, CA11, CDKN1C, TBC1D17, NBDY, SAMM50, POLDIP3, CHADL, BAIAP2L2, NRSN2, ZNF428, CTD-2021A8.3, RDH5, ESD, RP11-433P17.1, IFTAP,
EMID1, CPZ, PDK2, ASPG, OCA2, SMDT1, MAGED2, CLEC18A, PIAS3, DNAJC4, CCNP, HIGD2A, TM7SF2, ATP2C1, PRAP1, GAS2L1P1, LRRC75B, FAAH, TUBB4A, UFC1, GSPT2, PLPPR2, CSPG5, SOX15, C1QTNF5,
PRSS33, ACOX2, CYB5D2, KLHL22, RP11-51F16.9, PGAM2, LCMT1, BABAM2, RP11-359M6.2, CTD-2369P2.12, ATP6AP1, PEX11B, DYNLL2, MEST, DIPK1A, ABHD14A, EPHX3, LMF1, ZCCHC3, TMEM219, AC011043.1, PTGDS, AL590763.16, PGBD3, C22orf31,
NDUFA8, VEGFB, CPNE5, TMEM143, MLLT1, PNKD, ASMTL, CTDNEP1, WDR83OS, SELENOW, ATXN10, SLC18A3, ZBTB45, LRRC37A7P, ASB12, TAF9P3, ZDHHC1, PLTP, GSK3A, KLK11, CIC, LRCOL1, LRRN2, TMEM94, IL17RD,
MED24, PATZ1, COX6B1, MPDU1, CRISPLD1, SHLD1, PCDHGA4, RP11-163O19.8, LHX2, TMEM205, SMARCD3, UPK3A, TMEM255A, ARNT2, SMIM1, IFT27, NDN, PLAC9, SLC16A14, FADS2, SEMA4G, CDH3, GSX2, VPS25, MT-CO2,
SIRT2, CYP27A1, SPATS1, PIK3R2, RP11-417N10.3, VPS28, DMRTC1B, SLC16A8, MRPL40, SALL2, PLA2G6, EHD3, ADAD2, VPS26B, CABCOCO1, COL9A2, POMZP3, TYR, XXYAC-YRM2136_A.2, PLD3, ENTPD8, RP11-79D8.2, SEPTIN5, SPG21, ABC7-42391500H16.4,
PFN2, DYRK1B, TMEM151A, TPRN, SLC22A8, PMEL, CBX3P8, SLC6A8, ZNF580, NAT14, PIGS, SOX9, SUFU, RP11-326A19.5, CYP2W1, TSPAN10, CBX3P7, DESI1, NDUFS2, SLC7A4, STMP1, LARGE2, NPAS1, SEMA4A, ATP5MG,
CYB5R2, FRMPD3, PSENEN, CAMSAP3, FNTB, RP11-2C24.9, PCIF1, PTK2B, TSPAN6, BCR, TMEM51, SFRP5, AC093787.1, SNTA1, COMMD6, CUTA, TMEM60, PIGU, MAGEH1, ZMYND15, NAGLU, TNNC1, PAK6, ZSCAN1, GPX7,
ACTR10, FOLR1, IGFALS, AL513523.1, AL513523.2, SLC25A23, TBC1D13, SNRPGP3, SLC25A11, BBLN, ASPNAT, PTH, ACY3, CXXC5, ALG12, TREX1, ANAPC13, UBE2E3, EBF4, NDUFA3, HACL2, KLHDC8B, TMEM14A, HBZ, TMEM125,
USF2, TMEM141, SLC29A4, BTC, PCGF2, GDF1, SMPD1, SNX17, AKIRIN2, ZNF784, GDF11, GARIN5A, GRIK5, SHC2, RXRB, SLC13A2, OAZ2, RTL6, TOM1, TBC1D10B, ABHD4, CTA-292E10.7, ZNF358, CERS1, GPR78

Transcription factor: HSFX2 (heat shock transcription factor family, X-linked 2)
